GO term: rough endoplasmic reticulum
Species: Homo sapiens
Database: Gene Ontology annotations
Description: The rough (or granular) endoplasmic reticulum (ER) has ribosomes adhering to the outer surface; the ribosomes are the site of translation of the mRNA for those proteins which are either to be retained within the cisternae (ER-resident proteins), the proteins of the lysosomes, or the proteins destined for export from the cell. Glycoproteins undergo their initial glycosylation within the cisternae.
Identifier: GO:0005791
Synonyms: RER; rough ER
Parent terms: is a endoplasmic reticulum
Child terms with annotated genes: rough endoplasmic reticulum membrane (31); rough endoplasmic reticulum lumen (3)
Aspect: cellular component
Evidence codes: EXP inferred from experiment; IBA biological aspect of ancestor; IDA direct assay; IEA electronic annotation; IMP mutant phenotype; ISS sequence or structural similarity; TAS traceable author statement

Genes annotated directly (20):
- CA4 (carbonic anhydrase 4): located in, IDA PMID:17409381
- CKAP4 (cytoskeleton associated protein 4): is active in, IBA | located in, IDA PMID:24454821
- EPHA5 (EPH receptor A5): located in, IDA PMID:10375373
- F12 (coagulation factor XII): is active in, IBA
- FKRP (fukutin related protein): located in, IDA PMID:15213246; IEA
- HGFAC (HGF activator): is active in, IBA | located in, IEA
- HM13 (histocompatibility minor 13): located in, IDA PMID:15998642; IDA PMID:16829952
- LRAT (lecithin retinol acyltransferase): is active in, IBA | located in, ISS; IEA
- MYOC (myocilin): located in, EXP PMID:19287508; IEA
- PLOD3 (procollagen-lysine,2-oxoglutarate 5-dioxygenase 3): located in, EXP PMID:10934207; IEA
- PSEN1 (presenilin 1): located in, IDA PMID:9632714
- PTGDS (prostaglandin D2 synthase): located in, IDA PMID:9065498; IEA
- RAB14 (RAB14, member RAS oncogene family): located in, ISS
- RANGRF (RAN guanine nucleotide release factor): located in, IDA PMID:23420830
- RPL4 (ribosomal protein L4): located in, IDA PMID:24454821
- SEC62 (SEC62 preprotein translocation factor): located in, ISS
- SPPL3 (signal peptide peptidase like 3): located in, IDA PMID:15998642
- STAU1 (staufen double-stranded RNA binding protein 1): located in, TAS PMID:10022909; IEA
- TMCC1 (transmembrane and coiled-coil domain family 1): located in, IMP PMID:24454821
- TMEM97 (transmembrane protein 97): located in, IDA PMID:19583955

Genes annotated directly: located in, ISS; IEA (12):
- HCRT (hypocretin neuropeptide precursor)
- LIN28A (lin-28 RNA binding posttranscriptional regulator A)
- PKM (pyruvate kinase M1/2)
- RPL18 (ribosomal protein L18)
- RPL27 (ribosomal protein L27)
- RPL6 (ribosomal protein L6)
- RPS21 (ribosomal protein S21)
- RPS23 (ribosomal protein S23)
- RPS26 (ribosomal protein S26)
- RPS28 (ribosomal protein S28)
- RPS29 (ribosomal protein S29)
- SUCO (SUN domain containing ossification factor)

Genes annotated directly: located in, IEA (5):
CCDC47, RPN1, SYNE3, CDKAL1, ZC3H12A

Shown not to apply (1):
- STX17 (syntaxin 17): located in, IDA PMID:10930465

Further genes annotated to more specific terms (26):
- ALG5 (ALG5 dolichyl-phosphate beta-glucosyltransferase)
- ARL6IP1 (ARL6 interacting reticulophagy regulator 1)
- EDN1 (endothelin 1)
- EPM2A (EPM2A glucan phosphatase, laforin)
- GNRH1 (gonadotropin releasing hormone 1)
- LRPAP1 (LDL receptor related protein associated protein 1)
- MACO1 (macoilin 1)
- PI4KB (phosphatidylinositol 4-kinase beta)
- PIGA (phosphatidylinositol glycan anchor biosynthesis class A)
- PLOD1 (procollagen-lysine,2-oxoglutarate 5-dioxygenase 1)
- PLOD2 (procollagen-lysine,2-oxoglutarate 5-dioxygenase 2)
- RP9 (RP9 pre-mRNA splicing factor)
- SEC61A1 (SEC61 translocon subunit alpha 1)
- SEC61A2 (SEC61 translocon subunit alpha 2)
- SEC61B (SEC61 translocon subunit beta)
- SEC61G (SEC61 translocon subunit gamma)
- SEC63 (SEC63 protein translocation regulator)
- SRP9 (signal recognition particle 9)
- SRPRA (SRP receptor subunit alpha)
- SRPRB (SRP receptor subunit beta)
- SSR1 (signal sequence receptor subunit 1)
- SSR2 (signal sequence receptor subunit 2)
- SSR3 (signal sequence receptor subunit 3)
- SSR4 (signal sequence receptor subunit 4)
- UBA1 (ubiquitin like modifier activating enzyme 1)
- VTN (vitronectin)
